translation elongation factor activity (GO:0003746)
Homo sapiens, miEAA, GO Annotations indirect mature

microRNAs (415):
hsa-let-7a-5p, hsa-let-7b-5p, hsa-let-7g-5p, hsa-miR-100-5p, hsa-miR-103a-3p, hsa-miR-106b-5p, hsa-miR-10a-5p, hsa-miR-1207-5p, hsa-miR-1226-3p, hsa-miR-1229-3p, hsa-miR-1236-5p, hsa-miR-1237-5p, hsa-miR-1238-5p, hsa-miR-1245b-3p, hsa-miR-1252-5p, hsa-miR-1253, hsa-miR-1255a, hsa-miR-1255b-5p, hsa-miR-125a-5p, hsa-miR-125b-5p, hsa-miR-1260b, hsa-miR-1262, hsa-miR-1264, hsa-miR-1266-3p, hsa-miR-1266-5p,
hsa-miR-1268a, hsa-miR-1268b, hsa-miR-1277-5p, hsa-miR-128-3p, hsa-miR-1289, hsa-miR-1291, hsa-miR-1294, hsa-miR-1296-3p, hsa-miR-1299, hsa-miR-1343-5p, hsa-miR-135a-3p, hsa-miR-138-2-3p, hsa-miR-142-3p, hsa-miR-144-3p, hsa-miR-146a-3p, hsa-miR-149-3p, hsa-miR-149-5p, hsa-miR-155-5p, hsa-miR-15b-5p, hsa-miR-16-5p, hsa-miR-17-5p, hsa-miR-181b-5p, hsa-miR-185-5p, hsa-miR-186-5p, hsa-miR-18a-5p,
hsa-miR-190a-3p, hsa-miR-1914-3p, hsa-miR-192-5p, hsa-miR-193b-3p, hsa-miR-196a-3p, hsa-miR-196a-5p, hsa-miR-197-3p, hsa-miR-1976, hsa-miR-204-3p, hsa-miR-2053, hsa-miR-20a-5p, hsa-miR-20b-3p, hsa-miR-20b-5p, hsa-miR-211-3p, hsa-miR-2110, hsa-miR-215-5p, hsa-miR-216a-3p, hsa-miR-221-3p, hsa-miR-222-3p, hsa-miR-2276-5p, hsa-miR-23b-3p, hsa-miR-24-3p, hsa-miR-25-3p, hsa-miR-26a-5p, hsa-miR-26b-3p,
hsa-miR-26b-5p, hsa-miR-27a-3p, hsa-miR-27b-3p, hsa-miR-28-5p, hsa-miR-296-3p, hsa-miR-302c-5p, hsa-miR-30a-5p, hsa-miR-30b-5p, hsa-miR-30c-5p, hsa-miR-30e-5p, hsa-miR-3130-3p, hsa-miR-3144-5p, hsa-miR-3147, hsa-miR-3148, hsa-miR-3150a-3p, hsa-miR-3150b-3p, hsa-miR-3153, hsa-miR-3163, hsa-miR-3173-3p, hsa-miR-3175, hsa-miR-3184-5p, hsa-miR-3185, hsa-miR-3192-5p, hsa-miR-3199, hsa-miR-32-5p,
hsa-miR-3200-5p, hsa-miR-3202, hsa-miR-320a-3p, hsa-miR-320b, hsa-miR-320c, hsa-miR-320d, hsa-miR-324-3p, hsa-miR-324-5p, hsa-miR-328-3p, hsa-miR-329-5p, hsa-miR-331-3p, hsa-miR-339-5p, hsa-miR-340-3p, hsa-miR-342-3p, hsa-miR-361-3p, hsa-miR-3616-3p, hsa-miR-3619-3p, hsa-miR-3622b-5p, hsa-miR-363-3p, hsa-miR-3657, hsa-miR-3662, hsa-miR-3664-3p, hsa-miR-367-3p, hsa-miR-3671, hsa-miR-3681-3p,
hsa-miR-3688-3p, hsa-miR-375-3p, hsa-miR-378a-3p, hsa-miR-3915, hsa-miR-3919, hsa-miR-3924, hsa-miR-3925-3p, hsa-miR-3928-3p, hsa-miR-3976, hsa-miR-412-3p, hsa-miR-421, hsa-miR-423-3p, hsa-miR-423-5p, hsa-miR-424-3p, hsa-miR-4263, hsa-miR-4266, hsa-miR-4267, hsa-miR-4270, hsa-miR-4282, hsa-miR-4306, hsa-miR-4314, hsa-miR-4316, hsa-miR-4328, hsa-miR-4330, hsa-miR-4425,
hsa-miR-4426, hsa-miR-4428, hsa-miR-4429, hsa-miR-4433a-5p, hsa-miR-4433b-5p, hsa-miR-4434, hsa-miR-4436b-3p, hsa-miR-4437, hsa-miR-4441, hsa-miR-4446-3p, hsa-miR-4446-5p, hsa-miR-4455, hsa-miR-4457, hsa-miR-4464, hsa-miR-4477b, hsa-miR-4481, hsa-miR-4482-3p, hsa-miR-4486, hsa-miR-4488, hsa-miR-4515, hsa-miR-4516, hsa-miR-4518, hsa-miR-4520-2-3p, hsa-miR-4520-3p, hsa-miR-4521,
hsa-miR-4522, hsa-miR-4524a-3p, hsa-miR-4529-3p, hsa-miR-4537, hsa-miR-455-3p, hsa-miR-4632-5p, hsa-miR-4637, hsa-miR-4641, hsa-miR-4644, hsa-miR-4646-5p, hsa-miR-4647, hsa-miR-4658, hsa-miR-4659a-5p, hsa-miR-4659b-5p, hsa-miR-4662b, hsa-miR-4667-5p, hsa-miR-4668-5p, hsa-miR-4674, hsa-miR-4675, hsa-miR-4682, hsa-miR-4685-5p, hsa-miR-4694-3p, hsa-miR-4695-5p, hsa-miR-4697-5p, hsa-miR-4700-5p,
hsa-miR-4701-3p, hsa-miR-4703-3p, hsa-miR-4715-3p, hsa-miR-4728-5p, hsa-miR-4731-3p, hsa-miR-4736, hsa-miR-4741, hsa-miR-4745-5p, hsa-miR-4747-5p, hsa-miR-4748, hsa-miR-4755-5p, hsa-miR-4758-5p, hsa-miR-4763-3p, hsa-miR-4765, hsa-miR-4776-3p, hsa-miR-4777-3p, hsa-miR-4779, hsa-miR-4780, hsa-miR-4784, hsa-miR-4793-3p, hsa-miR-4796-3p, hsa-miR-4799-5p, hsa-miR-4801, hsa-miR-483-3p, hsa-miR-484,
hsa-miR-486-3p, hsa-miR-488-3p, hsa-miR-491-5p, hsa-miR-495-3p, hsa-miR-497-5p, hsa-miR-5004-5p, hsa-miR-5006-3p, hsa-miR-500a-3p, hsa-miR-501-3p, hsa-miR-501-5p, hsa-miR-5011-5p, hsa-miR-502-3p, hsa-miR-505-3p, hsa-miR-506-5p, hsa-miR-508-5p, hsa-miR-5093, hsa-miR-513a-5p, hsa-miR-514a-5p, hsa-miR-5186, hsa-miR-5187-5p, hsa-miR-518c-5p, hsa-miR-5194, hsa-miR-5196-5p, hsa-miR-5197-3p, hsa-miR-519d-3p,
hsa-miR-542-5p, hsa-miR-548a-5p, hsa-miR-548aa, hsa-miR-548ab, hsa-miR-548ad-3p, hsa-miR-548ad-5p, hsa-miR-548ae-5p, hsa-miR-548ag, hsa-miR-548ai, hsa-miR-548ak, hsa-miR-548am-5p, hsa-miR-548ap-3p, hsa-miR-548ap-5p, hsa-miR-548aq-5p, hsa-miR-548ar-5p, hsa-miR-548as-5p, hsa-miR-548au-5p, hsa-miR-548ay-5p, hsa-miR-548az-5p, hsa-miR-548b-5p, hsa-miR-548ba, hsa-miR-548bb-5p, hsa-miR-548c-5p, hsa-miR-548d-5p, hsa-miR-548h-5p,
hsa-miR-548i, hsa-miR-548j-5p, hsa-miR-548m, hsa-miR-548n, hsa-miR-548o-5p, hsa-miR-548t-3p, hsa-miR-548t-5p, hsa-miR-548w, hsa-miR-548y, hsa-miR-551b-5p, hsa-miR-552-5p, hsa-miR-5580-3p, hsa-miR-5584-5p, hsa-miR-559, hsa-miR-5590-5p, hsa-miR-562, hsa-miR-5680, hsa-miR-5681a, hsa-miR-5688, hsa-miR-5692a, hsa-miR-570-5p, hsa-miR-5703, hsa-miR-577, hsa-miR-578, hsa-miR-585-3p,
hsa-miR-589-3p, hsa-miR-606, hsa-miR-6073, hsa-miR-6077, hsa-miR-609, hsa-miR-6090, hsa-miR-6124, hsa-miR-6128, hsa-miR-615-3p, hsa-miR-619-5p, hsa-miR-622, hsa-miR-642a-5p, hsa-miR-648, hsa-miR-6499-3p, hsa-miR-6506-5p, hsa-miR-6507-5p, hsa-miR-651-3p, hsa-miR-6512-3p, hsa-miR-6516-5p, hsa-miR-652-3p, hsa-miR-663a, hsa-miR-663b, hsa-miR-665, hsa-miR-6720-5p, hsa-miR-6721-5p,
hsa-miR-6731-5p, hsa-miR-6732-5p, hsa-miR-6733-5p, hsa-miR-6734-5p, hsa-miR-6735-5p, hsa-miR-6736-5p, hsa-miR-6738-5p, hsa-miR-6739-5p, hsa-miR-6741-5p, hsa-miR-6753-5p, hsa-miR-6754-3p, hsa-miR-6754-5p, hsa-miR-6757-5p, hsa-miR-6758-5p, hsa-miR-6760-5p, hsa-miR-6763-5p, hsa-miR-6772-5p, hsa-miR-6775-3p, hsa-miR-6777-5p, hsa-miR-6785-5p, hsa-miR-6790-5p, hsa-miR-6798-5p, hsa-miR-6800-3p, hsa-miR-6801-5p, hsa-miR-6816-3p,
hsa-miR-6825-5p, hsa-miR-6831-3p, hsa-miR-6837-3p, hsa-miR-6837-5p, hsa-miR-6840-3p, hsa-miR-6846-5p, hsa-miR-6848-5p, hsa-miR-6851-3p, hsa-miR-6854-3p, hsa-miR-6856-5p, hsa-miR-6878-5p, hsa-miR-6879-5p, hsa-miR-6883-5p, hsa-miR-6886-5p, hsa-miR-6888-5p, hsa-miR-6889-5p, hsa-miR-6891-5p, hsa-miR-6892-3p, hsa-miR-7-1-3p, hsa-miR-7-2-3p, hsa-miR-7-5p, hsa-miR-7106-5p, hsa-miR-7113-5p, hsa-miR-7150, hsa-miR-7154-3p,
hsa-miR-7159-3p, hsa-miR-7160-5p, hsa-miR-744-5p, hsa-miR-7515, hsa-miR-760, hsa-miR-765, hsa-miR-766-3p, hsa-miR-767-5p, hsa-miR-769-3p, hsa-miR-769-5p, hsa-miR-7703, hsa-miR-7843-5p, hsa-miR-7845-5p, hsa-miR-7850-5p, hsa-miR-7856-5p, hsa-miR-8052, hsa-miR-8065, hsa-miR-8068, hsa-miR-8085, hsa-miR-8089, hsa-miR-8485, hsa-miR-875-3p, hsa-miR-877-3p, hsa-miR-877-5p, hsa-miR-892c-5p,
hsa-miR-9-3p, hsa-miR-9-5p, hsa-miR-92a-1-5p, hsa-miR-92a-2-5p, hsa-miR-92a-3p, hsa-miR-92b-3p, hsa-miR-93-3p, hsa-miR-93-5p, hsa-miR-939-5p, hsa-miR-942-5p, hsa-miR-9500, hsa-miR-96-5p, hsa-miR-99a-5p, hsa-miR-99b-3p, hsa-miR-99b-5p
